Organism: Homo sapiens
Source: Enrichr library OMIM Disease
Set type: genes associated with a disease
Resource: http://www.omim.org/downloads

Genes (32):
- ABCC8 (ATP binding cassette subfamily C member 8)
- MAPK8IP1 (mitogen-activated protein kinase 8 interacting protein 1)
- GCGR (glucagon receptor)
- IGF2BP2 (insulin like growth factor 2 mRNA binding protein 2)
- NEUROD1 (neuronal differentiation 1)
- IRS1 (insulin receptor substrate 1)
- PPARG (peroxisome proliferator activated receptor gamma)
- HNF1B (HNF1 homeobox B)
- HNF1A (HNF1 homeobox A)
- NIDDM2 (non insulin dependent diabetes mellitus 2)
- AKT2 (AKT serine/threonine kinase 2)
- NIDDM4 (Diabetes mellitus, noninsulin-dependent)
- IRS2 (insulin receptor substrate 2)
- GCK (glucokinase)
- INSR (insulin receptor)
- ENPP1 (ectonucleotide pyrophosphatase/phosphodiesterase 1)
- CDKAL1 (CDKAL1 threonylcarbamoyladenosine tRNA methylthiotransferase)
- HNF4A (hepatocyte nuclear factor 4 alpha)
- TCF7L2 (transcription factor 7 like 2)
- SLC2A4 (solute carrier family 2 member 4)
- NIDDM3 (Noninsulin-dependent diabetes mellitus 3)
- WFS1 (wolframin ER transmembrane glycoprotein)
- KCNJ11 (potassium inwardly rectifying channel subfamily J member 11)
- SLC2A2 (solute carrier family 2 member 2)
- RETN (resistin)
- CAPN10 (calpain 10)
- LIPC (lipase C, hepatic type)
- PDX1 (pancreatic and duodenal homeobox 1)
- PAX4 (paired box 4)
- SLC30A8 (solute carrier family 30 member 8)
- GPD2 (glycerol-3-phosphate dehydrogenase 2)
- UCP3 (uncoupling protein 3)

Gene set: diabetes mellitus, type 2
